Relations of Homo sapiens TTC28 in curated interaction databases, through Pathway Commons

TTC28 interacts with AGPS (BioGRID) [PMID 34079125]; APP (IntAct) [PMID 30664241]; ARL8A (BioGRID) [PMID 35844135]; ATG16L1 (BioGRID) [PMID 37689310]; ATG5 (BioGRID) [PMID 33024031]; BABAM2 (IntAct/BioGRID) [PMID 19615732]; BICD1 (BioGRID) [PMID 28718761]; BRCA1 (BioGRID) [PMID 34591612]; BRPF3 (BioGRID) [PMID 31753913]; BSG (IntAct/BioGRID) [PMID 26186194, 28514442, 33961781]; CD3D (BioGRID) [PMID 33961781]; CD79A (IntAct/BioGRID) [PMID 28514442, 33961781]; CEP120 (IntAct/BioGRID) [PMID 26638075]; CEP152 (IntAct/BioGRID) [PMID 26638075]; CLEC16A (BioGRID) [PMID 36538041]; CPE (BioGRID) [PMID 33961781]; CTBP2 (BioGRID) [PMID 30585266]; DET1 (BioGRID) [PMID 37689310]; DOCK5 (IntAct/BioGRID) [PMID 28514442, 33961781]; EZH2 (BioGRID) [PMID 27634302]; GBF1 (BioGRID) [PMID 31519766]; GOLGA1 (BioGRID) [PMID 34079125]; GRIN2A (BioGRID) [PMID 33961781]; GSK3A (BioGRID) [PMID 36779422]; GSK3B (BioGRID) [PMID 36779422].
TTC28 interacts with HCST (BioGRID) [PMID 33961781]; HDAC1 (BioGRID) [PMID 34709266]; HECTD1 (BioGRID) [PMID 33711283]; HLA-B (IntAct/BioGRID) [PMID 26186194, 28514442]; HLA-DRA (BioGRID) [PMID 33961781]; HRAS (BioGRID) [PMID 30655611]; HSPA1A (BioGRID) [PMID 33961781]; HSPA1B (BioGRID) [PMID 33961781]; HSPA7 (BioGRID) [PMID 33961781]; HTRA4 (IntAct/BioGRID) [PMID 28514442, 33961781]; HUNK (IntAct) [PMID 35914814]; ICAM1 (IntAct/BioGRID) [PMID 28514442]; IFNLR1 (BioGRID) [PMID 33961781]; IMPDH2 (BioGRID) [PMID 34079125]; JTB (BioGRID) [PMID 33961781]; KDM1A (BioGRID) [PMID 34709266]; KHDC1 (BioGRID) [PMID 33961781]; LAMP3 (BioGRID) [PMID 33961781]; LRRC25 (BioGRID) [PMID 33961781]; LZTS2 (BioGRID) [PMID 29395067]; MAGEA8 (BioGRID) [PMID 33961781]; MAMDC4 (BioGRID) [PMID 33961781]; MAPRE3 (BioGRID) [PMID 34079125]; MCOLN2 (BioGRID) [PMID 33961781]; MED23 (IntAct/BioGRID) [PMID 25281560].
TTC28 interacts with MED4 (IntAct/BioGRID) [PMID 25281560]; MYCBPAP (BioGRID) [PMID 33961781]; NCK1 (BioGRID) [PMID 33961781]; NCK2 (IntAct/BioGRID) [PMID 26186194, 28514442, 33961781]; NCKAP1 (BioGRID) [PMID 35271311]; NEK4 (IntAct/BioGRID) [PMID 25798074]; NIN (IntAct/BioGRID) [PMID 26638075, 28718761]; NINL (IntAct/BioGRID) [PMID 26638075, 28718761]; NPTN (BioGRID) [PMID 33961781]; NR3C1 (BioGRID) [PMID 31182584]; NTRK1 (BioGRID) [PMID 25921289]; ORAI1 (BioGRID) [PMID 33961781]; P4HA1 (BioGRID) [PMID 33961781]; P4HA2 (IntAct/BioGRID) [PMID 28514442, 33961781]; PAK6 (IntAct/BioGRID) [PMID 32707033]; PCDHGB1 (IntAct/BioGRID) [PMID 28514442, 33961781]; PDCD11 (IntAct/BioGRID) [PMID 30021884]; PHF21A (BioGRID) [PMID 34709266]; PLEKHA4 (BioGRID) [PMID 31091453]; PRMT2 (IntAct/BioGRID) [PMID 26186194, 28514442, 33961781]; PXN (BioGRID) [PMID 34079125]; RAMP2 (BioGRID) [PMID 33961781]; RBBP7 (BioGRID) [PMID 37689310]; RCOR1 (BioGRID) [PMID 34709266]; RNF43 (BioGRID) [PMID 34702444].
TTC28 interacts with RNF7 (BioGRID) [PMID 33961781]; S100B (BioGRID) [PMID 33961781]; SASS6 (IntAct/BioGRID) [PMID 26638075]; SDF4 (IntAct/BioGRID) [PMID 26186194, 28514442, 33961781]; SEMA4C (BioGRID) [PMID 33961781]; SFN (IntAct) [PMID 36931259]; SNCAIP (BioGRID) [PMID 33961781]; SQSTM1 (BioGRID) [PMID 34079125]; SSPOP (BioGRID) [PMID 12421765]; SSR2 (BioGRID) [PMID 33961781]; SUZ12 (BioGRID) [PMID 27634302]; TJP2 (BioGRID) [PMID 34079125]; TOMM70 (IntAct/BioGRID) [PMID 30021884]; TRIM67 (BioGRID) [PMID 36215168]; TRMT2A (BioGRID) [PMID 33961781]; TSPYL6 (IntAct/BioGRID) [PMID 28514442, 33961781]; UBC (BioGRID) [PMID 23314748]; VIRMA (BioGRID) [PMID 29507755]; VWA8 (BioGRID) [PMID 32877691]; WEE2-AS1 (BioGRID) [PMID 36168628]; YWHAB (IntAct/BioGRID) [PMID 24255178, 36931259]; YWHAE (IntAct/BioGRID) [PMID 35271311, 36931259]; YWHAG (IntAct/BioGRID) [PMID 28514442, 33961781, 36931259]; YWHAH (IntAct/BioGRID) [PMID 28514442, 33961781, 36931259]; YWHAQ (IntAct/BioGRID) [PMID 36931259].
TTC28 interacts with YWHAZ (BioGRID) [PMID 36931259]; ZDHHC5 (IntAct) [PMID 31402609]; ZNF862 (IntAct) [PMID 12421765]; ZRANB1 (BioGRID) [PMID 35944360].